# type B pancreatic cell proliferation

Organism: Rattus norvegicus
Source: Gene Ontology annotations
Aspect: biological process
Evidence codes: IDA direct assay; IEA electronic annotation; IMP mutant phenotype; ISO sequence orthology; ISS sequence or structural similarity

The multiplication or reproduction of pancreatic B cells, resulting in the expansion of an pancreatic B cell population. Pancreatic B cell are cells of the pancreas that secrete insulin.

Genes annotated directly (6):
- Adk (adenosine kinase): involved in, IMP PMID:22345561
- Bad (BCL2-associated agonist of cell death): involved in, ISS; ISO
- Bglap (bone gamma-carboxyglutamate protein): involved in, ISS; ISO
- Ccn3 (cellular communication network factor 3): involved in, ISS; ISO
- Nkx6-1 (NK6 homeobox 1): involved in, IDA PMID:24706823
- Serpinb1a (serpin family B member 1A): involved in, IEA; ISO

Genes annotated directly: acts upstream of or within, ISO (5):
Igfbp3, Igfbp4, Tcf19, Igfbp5, Sidt2

Shown not to apply (1):
- Angptl8 (angiopoietin-like 8): involved in, ISO

Identifier: GO:0044342
Synonyms: pancreatic B cell proliferation; pancreatic beta cell proliferation
Parent terms: is a epithelial cell proliferation
